Gene set: GMP biosynthetic process
Species: Homo sapiens
Database: Harmonizome dataset GO Biological Process Annotations 2023
Description: The chemical reactions and pathways resulting in the formation of GMP, guanosine monophosphate. (Gene Ontology, GO_0006177)
Link: http://amigo.geneontology.org/amigo/term/GO_0006177
Set type: biological process
Association: gene-biological process associations from curated gene annotations
Measurement: association by literature curation

Genes (7):
- PAICS (phosphoribosylaminoimidazole carboxylase and phosphoribosylaminoimidazolesuccinocarboxamide synthase)
- GART (phosphoribosylglycinamide formyltransferase, phosphoribosylglycinamide synthetase, phosphoribosylaminoimidazole synthetase)
- PFAS (phosphoribosylformylglycinamidine synthase)
- GMPS (guanosine monophosphate synthase)
- AMPD1 (adenosine monophosphate deaminase 1)
- ATIC (5-aminoimidazole-4-carboxamide ribonucleotide formyltransferase/IMP cyclohydrolase)
- HPRT1 (hypoxanthine phosphoribosyltransferase 1)
